Organism: Arabidopsis thaliana
Source: miEAA, miRBase Seed family mature

microRNAs (1):
ath-miR5999

microRNA set: CUUCACU
